Organism: Bradyrhizobium diazoefficiens USDA 110
Source: iModulonDB, dataset modulome
Method: independent component analysis of an RNA expression compendium
Expression variance explained: 0.56%

Member genes:
- blr1970
- blr2143

iModulon: Noise iModulon
Regulator: Noise
Function: Noise, cytochrome P450
Category: Uncharacterized
